Organism: Macaca mulatta
Source: Gene Ontology annotations
Aspect: biological process
Evidence codes: IEA electronic annotation

Genes annotated directly: involved in, IEA (6):
- AURKA (aurora kinase A)
- AURKB (aurora kinase B)
- AURKC (aurora kinase C)
- CEP120 (centrosomal protein 120)
- PRMT6 (protein arginine methyltransferase 6)
- RCC1 (regulator of chromosome condensation 1)

Further genes annotated to more specific terms (171):
ADAM17, ADAMTS1, AIF1, ANAPC11, ANAPC5, ANAPC7, ANKRD17, ARF6, ATAD5, ATRX, BECN1, BTC, BUB1, CCDC15, CCNB1, CCND1, CCND2, CCND3, CCNE1, CCNE2, CD28, CDC14A, CDC14B, CDC14C, CDC16,
CDC20, CDC23, CDC25A, CDC25B, CDC25C, CDC42, CDC6, CDC7, CDC73, CDK1, CDK4, CENPV, CEP295, CIT, CPAP, CPSF3, CSPP1, CUL3, CXCR5, DBF4, DBF4B, DDX11, DDX3X, DRD2, DRD3,
DTL, DYNC1H1, DYNC1LI1, DYRK3, E2F7, E2F8, ECT2, EDN1, EDN3, EGF, EIF4G1, EPGN, EREG, EXOC7, EZH2, FBXO5, FEN1, FGF10, GEN1, GIPC1, GLI1, GPSM2, HNRNPU, IGF1, IGF2,
IL1A, IL1B, INO80, INS, INSR, KAT2B, KAT5, KIF14, KIF20B, KLHL18, KMT2E, LRP5, LSM10, LSM11, MACROH2A1, MAD1L1, MAD2L1BP, MAP3K20, MAPK15, MBLAC1, MTBP, NCAPG, NCAPG2, NDC80, NPM1,
NPR2, NSFL1C, NSMCE2, NUMA1, NUP62, OPN1LW, PAF1, PAGR1, PDGFB, PDGFRB, PKN2, PKP3, PKP4, PLCB1, PLK1, POC1B, PPP1R10, PPP1R35, PRAP1, PRKCE, Q9BDM6, RAB11A, RAB11FIP3, RACGAP1, RAD18,
RAD21, RAD51AP1, RAD51B, RAD51C, RB1, RCC2, RDX, REDIC1, RGCC, RHNO1, RHOA, ROCK2, RPTOR, RRM1, RRM2, RRM2B, RXFP3, SASS6, SIRT2, SKA1, SKA3, SLF1, SLF2, SMC2, SMC4,
SMC6, SOX15, SPAG5, SPAST, SSTR5, STIL, STOX1, STRA8, STXBP4, TAS1R2, TAS2R13, TBX2, TFDP1, TGFA, TIGAR, TPR, UBXN2B, VPS4B, WNK1, XRCC3, ZNF16

GO term: positive regulation of cell cycle process
Any process that increases the rate, frequency or extent of a cellular process that is involved in the progression of biochemical and morphological phases and events that occur in a cell during successive cell replication or nuclear replication events.
Identifier: GO:0090068
Parent terms: is a regulation of cell cycle process; is a positive regulation of cell cycle
Regulates: positively regulates cell cycle process
Child terms with annotated genes: positive regulation of nuclear cell cycle DNA replication (5); positive regulation of centrosome duplication (3); positive regulation of cytokinesis (35); positive regulation of DNA endoreduplication (2); positive regulation of meiotic nuclear division (6); positive regulation of mitotic nuclear division (33); positive regulation of sister chromatid cohesion (8); positive regulation of centriole replication (10); positive regulation of mitotic centrosome separation (2); positive regulation of chromosome segregation (21); positive regulation of G0 to G1 transition (4); positive regulation of mitotic cell cycle spindle assembly checkpoint (6); positive regulation of cell cycle phase transition (75); positive regulation of mitotic DNA damage checkpoint (1); positive regulation of synaptonemal complex assembly (1); positive regulation of mitotic nuclear envelope disassembly (1); positive regulation of chromosome separation (20); positive regulation of spindle assembly (5)
